microRNA set: FMN biosynthetic process (GO:0009398)
Species: Mus musculus
Database: miEAA, GO Annotations indirect mature

microRNAs (1):
mmu-miR-3102-5p
